Graves ophthalmopathy
Saccharomyces cerevisiae S288C, Alliance of Genome Resources disease annotations

An autoimmune disease of eyes, ear, nose and throat that is characterized by upper eyelid retraction, lid lag, swelling, redness, conjunctivitis, and bulging eyes.

Identifier: DOID:0081120
Synonyms: Congestive Ophthalmopathy; Dysthyroid Ophthalmopathy; Edematous Ophthalmopathy; Infiltrative Ophthalmopathy; Myopathic Ophthalmopathy; Thyroid Associated Ophthalmopathy
Parent terms: is a autoimmune disease of eyes, ear, nose and throat; is a Graves' disease; is a Hereditary Eye Diseases
Evidence codes: IEA electronic annotation

Associated genes (3):
- CTT1 (catalase T): marker via orthology, IEA based on CAT (Hsa)
- CTA1 (catalase A): marker via orthology, IEA based on CAT (Hsa)
- PTP1 (tyrosine protein phosphatase PTP1): implicated via orthology, IEA based on PTPN22 (Hsa)
